Organism: Homo sapiens
Source: Harmonizome dataset KEA Substrates of Kinases
Set type: kinase
Association: substrate-kinase associations from low-throughput or high-throughput phosphoproteomics data
Measurement: association by data aggregation

Genes (4):
CAMK1, ACACA, EP300, CAMKK1

Set: CAMK1D
calcium/calmodulin-dependent protein kinase ID. This gene is a member of the calcium/calmodulin-dependent protein kinase 1 family, a subfamily of the serine/threonine kinases. The encoded protein is a component of the calcium-regulated calmodulin-dependent protein kinase cascade. It has been associated with multiple processes including regulation of granulocyte function, activation of CREB-dependent gene transcription, aldosterone synthesis, differentiation and activation of neutrophil cells, and apoptosis of erythroleukemia cells. Alternatively spliced transcript variants encoding different isoforms of this gene have been described. [provided by RefSeq, Jan 2015] (NCBI Entrez Gene Database, 57118)
Link: http://www.ncbi.nlm.nih.gov/gene/57118
